GO term: insulin-like growth factor receptor binding
Species: Mus musculus
Database: Gene Ontology annotations
Description: Binding to an insulin-like growth factor receptor.
Identifier: GO:0005159
Synonyms: IGF receptor binding
Parent terms: is a signaling receptor binding
Aspect: molecular function
Evidence codes: IBA biological aspect of ancestor; IEA electronic annotation; IPI physical interaction; ISO sequence orthology; ISS sequence or structural similarity

Genes annotated directly (9):
- Socs2 (suppressor of cytokine signaling 2): enables, ISS; ISO
- Igf2 (insulin-like growth factor 2): enables, IPI with Igf2r (has input Igf2r) PMID:14566968; IBA; IEA; ISO
- Crk (Crk proto-oncogene, adaptor protein): enables, ISO; IEA
- Ywhag (tyrosine 3-monooxygenase/tryptophan 5-monooxygenase activation protein, gamma polypeptide): enables, ISS; IEA; ISO
- Creg1 (cellular repressor of E1A-stimulated genes 1): enables, IEA; ISO (has input Igf2r) PMID:33966596
- Irs1 (insulin receptor substrate 1): enables, ISS; ISO
- Igf1 (insulin-like growth factor 1): enables, IPI with Igf1r (has input Igf1r) PMID:14566968; IBA; ISO; IEA
- Ren1 (renin 1 structural): enables, ISO; IEA
- Pik3r1 (phosphoinositide-3-kinase regulatory subunit 1): enables, ISS; IEA; ISO

Genes annotated directly: enables, IEA; ISO (4):
Arrb1 Insr Shc1 Socs1

Genes annotated directly: enables, ISO (4):
- Gnas (GNAS complex locus)
- Ins2 (insulin II)
- Ins1 (insulin I)
- Ren2 (renin 2 tandem duplication of Ren1)
